Kinase: BUB1 (BUB1 mitotic checkpoint serine/threonine kinase)
Species: Homo sapiens
Database: KEA3, PhosphoSitePlus 2021 library
Content: substrates from PhosphoSitePlus

Substrates (4):
- BUB1 (BUB1 mitotic checkpoint serine/threonine kinase)
- BUB3 (BUB3 mitotic checkpoint protein)
- CDC20 (cell division cycle 20)
- H2AC17 (H2A clustered histone 17)
